# tricarboxylic acid transmembrane transport

Organism: Canis lupus familiaris
Source: Gene Ontology annotations
Aspect: biological process
Evidence codes: IEA electronic annotation

The process in which a tricarboxylic acid is transported across a membrane.

Genes annotated directly (1):
- SLC13A5 (solute carrier family 13 member 5): involved in, IEA

Further genes annotated to more specific terms (1):
- SLC25A1 (solute carrier family 25 member 1)

Identifier: GO:0035674
Synonyms: tricarboxylic acid membrane transport
Parent terms: is a tricarboxylic acid transport; is a carboxylic acid transmembrane transport
Child terms with annotated genes: mitochondrial tricarboxylic acid transmembrane transport (1)
